microRNA set: RNA helicase activity (GO:0003724)
Species: Mus musculus
Database: miEAA, GO Annotations indirect mature

microRNAs (64):
- mmu-miR-103-3p
- mmu-miR-107-3p
- mmu-miR-10a-5p
- mmu-miR-10b-5p
- mmu-miR-125b-2-3p
- mmu-miR-125b-5p
- mmu-miR-1298-5p
- mmu-miR-136-5p
- mmu-miR-149-5p
- mmu-miR-15a-5p
- mmu-miR-15b-5p
- mmu-miR-16-5p
- mmu-miR-17-5p
- mmu-miR-1892
- mmu-miR-1896
- mmu-miR-1906
- mmu-miR-1907
- mmu-miR-1949
- mmu-miR-195a-5p
- mmu-miR-223-3p
- mmu-miR-224-5p
- mmu-miR-26a-5p
- mmu-miR-26b-5p
- mmu-miR-290a-5p
- mmu-miR-292a-5p
- mmu-miR-297a-5p
- mmu-miR-298-5p
- mmu-miR-3058-5p
- mmu-miR-3064-5p
- mmu-miR-3065-5p
- mmu-miR-3068-5p
- mmu-miR-3085-3p
- mmu-miR-3089-5p
- mmu-miR-30e-5p
- mmu-miR-3104-3p
- mmu-miR-3110-5p
- mmu-miR-322-5p
- mmu-miR-328-3p
- mmu-miR-339-5p
- mmu-miR-344-3p
- mmu-miR-344c-3p
- mmu-miR-3473d
- mmu-miR-34b-5p
- mmu-miR-3572-3p
- mmu-miR-425-5p
- mmu-miR-432
- mmu-miR-451a
- mmu-miR-466q
- mmu-miR-470-5p
- mmu-miR-497a-5p
- mmu-miR-5113
- mmu-miR-5125
- mmu-miR-546
- mmu-miR-590-3p
- mmu-miR-669b-5p
- mmu-miR-669d-5p
- mmu-miR-674-5p
- mmu-miR-687
- mmu-miR-709
- mmu-miR-742-3p
- mmu-miR-758-3p
- mmu-miR-871-5p
- mmu-miR-875-5p
- mmu-miR-9-5p
